# Interleukin-1 signaling

Organism: Homo sapiens
Source: miEAA, miRPathDB Reactome mature

microRNAs (16):
- hsa-miR-331-3p
- hsa-miR-6078
- hsa-miR-6878-5p
- hsa-miR-651-3p
- hsa-miR-423-3p
- hsa-miR-92a-3p
- hsa-miR-1276
- hsa-miR-146a-5p
- hsa-miR-146b-5p
- hsa-miR-324-5p
- hsa-miR-6760-5p
- hsa-miR-6716-5p
- hsa-miR-887-3p
- hsa-miR-218-1-3p
- hsa-miR-653-5p
- hsa-miR-892b
